Gene list: superficial stratum of r7Co
Species: Mus musculus (genes given as human orthologs)
Database: Harmonizome dataset Allen Brain Atlas Adult Mouse Brain Tissue Gene Expression Profiles
Set type: tissue
Association: gene-tissue associations by differential expression of gene across tissues
Measurement: gene expression by in situ hybridization

High expression (1645):
ENTR1 SIGLEC1 IL21 DDOST ZNF658 TKTL1 FAM110C TGFB1 C16orf46 PIGP FLI1 UBE2V1 ZDHHC9 DNAJB9 CTC1 TUT7 EDA2R CORO2A CCP110 EXOSC2 ZNF668 YRDC VAMP8 SCARF1 IL6
DHX40 GOLGA1 SCAMP4 MRPL18 LYZ CAD HPDL CDNF PRSS33 ELK4 MTARC2 OR9Q1 TEAD1 DPPA5 ATP5PD MMS19 TMEM101 PKD2 ADRB2 OLIG2 RNF185 CXCR3 LYPD6B CHCHD6 ACOX2
LPAR3 ACOT12 NFKBIZ SLC75A1 PARP16 CPS1 ALDH6A1 IRF1 ROBO4 TLX1 MTUS2 FAM111A HABP2 LYPD3 DSG1 KRT7 EFEMP2 POLE2 ERCC3 AKR1D1 PREP HRAS HOXD8 LMNB1 SSPOP
EPCIP TRIM71 STEAP4 SEPTIN5 MSH4 MAP3K8 NEK2 FCMR TCAF2 MYO1C REG3A ABHD17C ANAPC1 GSTM5 PATE2 CYBA UPF1 TSG101 MDK GIMAP8 C1QA CD2 MYO1D PP2D1 CNOT2
TBC1D9 CCND3 SKAP1 MTHFD1L TFAM R3HCC1L SMYD4 NCR1 LRRC39 TAX1BP3 MAN2B1 S100A3 OR51S1 CCAR2 ITIH2 CEP70 MXD3 ENG GRB7 OR11L1 ETV2 ADAT2 MRC2 ZZEF1 WDR91
LOC646862 MNS1 FOXD1 GTF2E2 ERAP1 PDLIM4 HGH1 SEC61G MRPL1 SDS MMP28 BBS9 ZFP42 FNTB EML4 METTL4 HIP1 TRIOBP KMT5C MCOLN2 CLHC1 MED23 POLR3G CFAP91 POC1A
TBATA SPIDR DTYMK TIMM17A SSRP1 ZFP28 KLHL21 PLIN4 KPTN CFAP54 RIGI TCL1A ZSWIM7 SPIB PIPOX MNMIP1 MTREX UPP1 COIL PRSS58 FST DNASE1L1 AREG MARCHF8 EDARADD
TINAGL1 MRPS10 RIMOC1 TRPC7 TCP11X2 ERI2 CCDC137 CFAP97 MOB1B MLLT1 KANK2 BAX MIPOL1 FRMPD1 TUSC1 NGDN CLMP CPSF3 ANKMY2 THYN1 XRCC2 CYP1A2 MGP CLEC6A ESPNL
LIF PPM1G H1-8 C1S MARCHF3 GPX8 ATAD2B SLC27A1 MMUT PDHA1 IFT52 HOXB2 UTP4 ZNF383 YIPF3 BGN MCM5 FABP12 ADAM17 AGPAT2 TBC1D10A DDX3Y FETUB LRG1 GPR137
PKN2 IFNAR1 UACA DCAF4 LOC81691 CTSE RCBTB1 ESM1 CLNK IAPP BRF1 WDHD1 GDF7 CNOT8 MMP19 ZC3H12B NDP TLR1 ZSWIM3 KRT26 MCAT KLRD1 NME3 FCGR2B SCX
GLE1 HMGCS2 TSPO INTS1 ALPK1 PLEKHG6 MPPE1 IGF2BP2 SH2D1A TBC1D16 TNFSF13 IGF2BP3 IL6ST TRAF5 ESS2 NIBAN2 SLCO4A1 INIP CD7 LOC152586 TRAPPC2 CYP2C8 PIK3C2B SFRP1 NDST1
LRRK2 IQUB DHX34 INPP1 DUS2 NPAS4 ITM2A PIGL LRMDA SAA2-SAA4 PRDM9 SNX18 HOXA9 PIR NUMA1 SH3BP5 PITX3 GOSR1 HELB MRPS22 INPPL1 EFEMP1 NDRG1 SSUH2 STX18
ACTA2 ACE2 OSR1 PLAAT5 GJB6 CCR4 ANKUB1 MCOLN3 YWHAQ ABCD4 HS6ST1 ARMC12 PCDHB5 NRTN PPARG WLS SLC5A6 NUDT9 OLFML1 FAM89A RAB2B SMARCE1 LIMK2 DHTKD1 FOXR2
MFAP4 NABP1 ZHX1 NNMT HADHA RHOBTB3 REX1BD GZMH CYP4F22 HNF4A NDUFB2 CCN5 TIMD4 MITD1 CCDC174 ABCC1 ZNF25 BRD2 THBD SEH1L NXNL1 FREM1 INTS2 AHCYL1 NCAPH
PHKB EIF3G ZNF691 ADAD2 ZC4H2 CCDC54 SFXN4 CRTAP NAT2 SIRT5 RTEL1 BST1 LDOC1 UBE2A ALKBH3 CFL1 PABIR1 RAPGEF3 ENPP6 TRMO NLRP10 GCC2 HOXC5 KIF5B GTF2F2
MMP8 ENTPD5 DNTTIP1 CARNS1 PRRX1 FSTL3 EIPR1 OARD1 CCDC13 CHLSN TSSK1B HAX1 TMEM237 GPR61 HMX2 SYDE1 SETD7 TRAF2 FBXO31 GSN C18orf54 SLC46A1 TNFRSF12A PRKRA FMO5
CYB561D2 NELL1 CFB FAM216B MISO1 ATMIN TMPRSS12 CYP4A22 GTSF1L BDH2 TRAF3IP2 STK4 INO80C ZDHHC16 NANS TRIB2 MIGA1 SMPD1 SLC31A2 CFAP65 ETFRF1 CHRAC1 RNPEPL1 HES6 ITGAL
ORC3 CREB5 CCNO CCR9 DEPDC1 ETS1 CCR5 DGKK KRIT1 CGRRF1 EPHX4 MTA3 CTNNAL1 SNAP29 CFAP57 LYAR JAML ASPHD2 NAT1 SOSTDC1 RAB3IL1 P2RY12 CPNE2 HPS6 ADAMTS1
RELA GGACT ZBTB35 VPS16 PPIB STXBP4 UBAP1 BEND5 RASIP1 PSAT1 IFT88 RAD1 SLC22A25 FBLN5 GLUL PTGIR H2BC10 CASQ1 MRRF CASP9 STRA6 PCDHGB7 TMOD4 TAX1BP1 FIMP1
TBCCD1 NXNL2 PHRF1 PRXL2A RHOT2 LPAR2 FAM161A SLC35G1 YBX3 ZNF502 ADAMTSL5 OR6B1 NOL8 AK3 KLHDC3 PPFIBP2 UCP2 ADCY10 HIC1 HEPH MED4 IL1R2 MRGPRF PDK4 SGK1
TMEM126B CD82 ANKMY1 TSR2 TALDO1 SLC16A4 ALDH9A1 MSS51 MRPL33 SPACA9 AGPAT4 EFCAB14 ADA RGMB ZNF764 KDM8 SATB1 RGCC ACADSB IMPG2 PCDHGB2 HECA CD320 REXO2 MZT2A
TNFRSF1A ATF7IP2 CLEC12A ACKR4 PRRG3 PYGO2 USPL1 GUCY2D ZBTB48 ENPP5 EDNRA EAF1 RIN3 P2RX7 ADAM12 FZD2 USB1 GPR84 PRR32 PROZ BCL9L PIK3R1 GCA ZKSCAN8 LMX1B
PPP2R1A ASB5 STAG1 MRPL49 CFAP206 ROM1 PSKH1 HARS2 RETREG3 STIM1 LAT2 OAS3 ALKBH1 SULF1 TARBP2 EPHX1 ALS2CL BCL2A1 NEO1 NCF2 APOA2 SKA2 HGSNAT ABCC10 ACAA2
RANBP10 LCP1 CHST15 S1PR2 PHOX2B NUDT1 RNASEH2A PARD6B RAB29 MORC4 CAPNS1 SERPINB13 WSCD1 ANKAR PRLHR LAMC1 TRAM1L1 OLFML2B SOAT1 EIF4A3 PARVA WDR36 MYO1H CD300E RBKS
C16orf90 PROSER1 RHOD SH2B1 PAPOLA OSBPL11 TGM5 TMEM218 TCP11L1 RBFA ZFYVE1 PHPT1 FNDC3B SLC9A1 HDHD2 PDZK1 EPAS1 EPHA10 KDELR2 ARMH1 MTRR HMGCL ADAMTS4 SACK1A ADORA2B
GATM DSG3 IGFBP7 GCM1 NFKBIE HDAC5 IKBIP FTCD SBSN BCO1 SERPINA6 CHID1 DET1 SMIM24 LAMB2 TMEM147 C5AR2 CCHCR1 DAZ2 P4HB PIN1 GP1BA KDM3B PAG1 HEATR3
PFDN1 CBLIF CLIC1 TPCN1 MEF2B PGPEP1 SVEP1 MSX1 SPRR1A LGALS3BP S100A16 SLC35B2 NOL10 ACTRT2 CLEC14A DAAM2 PRCC POMC RHOG ERLEC1 VWA1 SLC4A5 CFAP96 CCDC198 SLC28A1
MRPL27 MXRA8 UTP11 CCR1 FOXH1 STEAP1 KLF8 PCDHGB6 CCT8 RPS19BP1 ABCA4 GSTO1 EVI2B INO80 SELENOS TRPM2 PLAAT3 HCAR1 NHLRC2 SMG9 ITGB3BP CIMIP6 OGFOD2 TMEM181 CD74
UBAC1 ATAD2 FADS2 CIMAP1D MRPS5 CLTB PLPPR1 IRAK1 TSSK3 IL1R1 STON1 OR1N2 BMPR1A MAPK1IP1L THBS1 HNRNPF CSNK1G2 GLTP KLHDC7A KRT84 ABHD3 MMP11 TIPIN ATP5F1C CDC34
SOD3 TMEM100 FBXW9 SELENOP PIGM FBN1 PDGFB AGA NCKAP1L MIXL1 LEPR ABHD2 H1-2 C8orf82 FKBP14 CILK1 ST6GALNAC4 PSENEN ELK3 HOXC4 TRIM25 MAP3K6 C15orf40 RAP2C RGS11
EGFL6 PEMT STARD13 SPINDOC NUFIP1 ARID3A RBM8A PLD2 SPAG6 TAS2R39 FABP4 SERPINB1 FKBP9 ARHGEF2 S1PR4 PDGFA PRPS1L1 MED1 CCDC106 CDK5RAP2 KRT23 CAPG BUB1 WDR55 TMEM176A
CCR6 ACTR6 SMAD7 CLDN11 CYTL1 DEPDC5 TLN1 RRP36 MIEF1 DNAAF11 IL24 VILL AGBL5 PCOLCE SF3B5 ACE MRPL40 RASGRP4 IFITM3 SH2D3C DAZAP2 CYP4F8 CALML4 OTX2 NDC80
CITED1 PRADC1 P2RX5 SERPINI2 PHF23 LRP5 LZTS2 SEPTIN12 GPR119 NACA TRIM6-TRIM34 MS4A1 ANLN SLC35D3 NDE1 SLMAP ALOXE3 SLC12A2 GLUD1 TLK1 DRC7 PHGDH WDR5B STK39 ATP6AP2
BLVRB CENPF TBC1D1 FXYD5 OR52J3 FOXO4 NME8 GPR150 KIAA1191 FAM180A MIDEAS TEX12 CYP27A1 C8B ENPP2 QRFPR BMP6 AS3MT GNAT3 TMEFF1 NTMT1 IMPA2 F9 CD81 NEU1
GAS2 OR13D1 KLHL12 ARHGDIB RUNX3 PFN2 ADAT1 UBL5 AOX1 HP TCAP ZFP37 SP110 ADGRA2 CLDN18 KDM5C SHCBP1L PPCS NAA40 FAF1 MPHOSPH10 MROH7 OMA1 EVA1B DNAJC19
MARCHF5 QPRT SEMA3B FBN2 DDX54 NFATC1 PCYT2 HSF2 CYB561A3 IGFBP3 COQ8A NDST2 SPAG1 TMEM144 DENND2B TRAPPC2L SCPEP1 GLIS3 PABPN1L CES3 STAT4 FAM162A TSEN54 ACER1 E2F6
AGMO USH1C RABEP2 PMP22 GALK1 CEP85 OPTN MOB3B LMO4 RAI1 CABLES2 RAG1 AMPD3 MMP20 PKIG PTAFR BPIFB4 SGK2 SREBF1 SEC11C DQX1 OR5J2 FOLR1 SHISA4 ELOVL4
CYYR1 KCNJ13 PPP1R9A HOXD3 NT5C3A MS4A3 GUCA1B TGFB3 CAVIN2 CIDEB XKR8 MRGPRX3 TRAK2 UBE2T ZNF865 GPT ATP2C1 IFT74 LDAF1 XRCC6 SSTR3 NAA10 NUDT12 LEPROTL1 PRRG2
CA3 EFHD1 NMD3 FGF9 UBE4A UBE2M UBE2W NUDT4 TMEM26 XPA TNMD ARHGEF12 DPY19L4 ATP5MK PDCD11 ETNK2 IQCH SNED1 NDUFB9 OR2T1 MRPS18B SHMT1 PHLDA2 ALPL CYTIP
UVRAG POP4 EMB BEST2 TRPV4 FKBP7 AK8 HLF ENOX2 CEP57 EYA1 CD200R1 BRMS1L MMP15 FSD2 SH3RF1 SDSL ANKLE1 RNF138 TTC21A CBY1 TMLHE STX19 HSPG2 UBQLN1
PDSS1 TP53BP2 ALOX5AP PRKD3 SLC25A20 OTOP2 OSM TIMP3 SPATA19 RNASEH2C MYSM1 HTR3B LAPTM4B COMMD5 CTSC RPS27L ARHGAP45 CHRNE EGR4 IQCF1 KYAT3 FGFR2 KMT2A PLSCR4 CTNND1
OASL MYO7A PLEKHG3 FCGRT UBE2D2 ANGPT2 COX14 ERMAP OSER1 RMI1 SLC39A4 NECTIN2 LAD1 ADGRF3 SUSD1 HSPB6 TOM1L2 GBP7 LIAT1 GNG3 RABEPK CNTN5 NOTCH2 REC8 CNOT1
IFT27 ZNF277 SYT13 RPF1 SFRP4 TVP23A SYCP1 GAS6 KCTD15 CD14 COL1A1 HTT TADA2A CSRNP2 TSPAN2 PLEKHM1 SPAG7 GTF2B SNTA1 ABCB7 LCA5L CTSK CLDN6 MAPK13 FAM228B
CHPF2 RASSF8 RPL5 B2M IL10RA REEP4 COASY NADSYN1 WASHC4 STK3 TSPAN8 CCRL2 PACS2 C3orf62 ZNF567 PSAP YARS1 SPEF1 MAP7 CYS1 METRNL ZNF18 MRPL58 SVOPL HLCS
ARMH4 PLEKHH1 FBXL21P SLC2A2 LYSMD4 KIAA1328 ENKD1 VTA1 TMPRSS6 DCLRE1A WFDC2 ATP6V0A4 GMFB ZAP70 C1RL CALHM4 APAF1 MLLT10 PCDHGB4 TMEM108 ADGRA3 TNFSF12 IZUMO3 IGFBPL1 USP25
ERLIN2 CCL20 NCSTN CD302 SLC19A1 MTARC1 ID1 WFDC1 C16orf96 MATCAP1 PHLDB2 WNT16 MAGEB1 ZNF488 TOMM40L B3GNT2 TTYH2 NYX PIGV EIF5B C3AR1 TMC1 PLK1 OR7A17 SLC35D2
CRB2 RINL OR51T1 SULT1C2 TEKT4 FGB UNC13C ELOVL3 ECHDC1 INHBE ZNG1A OR6K2 SLC26A2 EPHB3 ENTPD2 HNRNPH2 F2 CMTM5 SYPL1 SF3A1 FOXI2 MAP3K2 PDPN CACNA1C RBP1
CCPG1 GPR68 IGSF6 SCIN EPN3 PRSS23 PSMD4 COX10 QKI PI4K2B ADAM29 EIF2B4 GNAS MAPKAPK2 PRLR PNLIPRP1 PLK3 PLA2G4D FNTA OTOP1 FCER2 CLYBL CHIA ZNF358 GFAP
CDH17 RNASE11 C12orf60 ICE2 TOR3A LIPE ADGRG4 CBLC PSD2 AQP1 HYAL3 SEMA3D ITGB7 STX17 RNF13 DRAM2 LRRC26 CCDC157 CLCA1 DLX3 HPGD RHOB CD164 CAVIN1 MTA1
BRS3 AP5S1 CASS4 COL5A3 ACKR2 HDAC8 TLX2 SRXN1 DEPP1 TRDMT1 ADI1 NDUFAF8 POLR3A MFSD2B TMEM220 KDM5D GPS2 ATP6V1B1 LRRC52 ZNF438 MAGEA10 KIF13B TMEM71 MSTN EPM2A
EFS GNG11 CCNT1 DIS3L2 CWF19L2 SLC6A12 EXOC5 YWHAH VPS37C SORBS3 LPAR5 SLAIN1 SLC25A41 MRPL17 RXFP4 CNTD1 SLC43A1 HIGD1A MRPS24 NRARP GRIN3B UGP2 SCARB2 MSR1 AKR1E2
ABHD5 CPED1 TXNIP OR9A2 TMEM208 YIPF6 OGFOD3 ARPC1B IL17RB PHF7 BFAR GUCA2A ATP1A4 PCED1B ILK DOCK5 DBT LRRC32 ELOC RAD51D VNN1 ABHD11 CLDN5 ZMAT3 SIN3B
CFAP58 CHST14 CAPN3 PDGFRB TAS2R31 ZBTB26 CP NOTCH3 SPACA1 SORD TBXA2R PRDM11 MAP2K6 PHF21B AKAP8 SLC25A30 TGS1 WBP4 CCDC38 FRRS1 MAG MSN TYMP BATF3 DNAJC3
ECRG4 ADGRF2P JUND PTGDS ACY3 DLX2 LIFR NDUFA7 TMEM205 CDC25A CAB39L CDO1 BORCS7 NOX1 SMS FSAF1 FMO4 SLC44A3 MOBP CREB3L2 ALDH7A1 YIPF7 SLC44A4 BAMBI PROKR2
ATP6V0E2 SALL2 USP53 SFRP2 DHCR7 SCNN1B ASPDH ADCK5 LDLRAP1 SNX22 ZNF595 CRBN NSL1 TEKT5 ADCY7 CACUL1 UBE2F ZGRF1 HOXD9 PLIN2 ZNF580 WFIKKN2 CD22 AZIN2 NAAA
HSPA12B KLF3 CA2 ACTN1 ICAM2 SDHA CELA1 POLR1H RPS12 PNPLA1 KCNQ4 ACER2 AGTR1 TMEM72 DTNA PDLIM2 TLCD4 SLC36A3 MMP9 SLC9B2 CSNK2B NKAPL WIPF1 SRCAP FAP
TMCC3 IP6K3 TCAIM POLR1G TEX55 GABRP LAG3 SVBP PAPSS2 MIER2 VSIG4 NKG7 C12orf71 MELTF AMPD2 LEO1 LRRK1 CAND2 CNOT10 F8 SCLY MAPK14 UBXN10 CLDN10 ENAM
RNF135 SUN5 EPCAM GSDME IGF2BP1 NRM AP4B1 DHRS11 LAPTM4A MYH4 NUAK2 GJC3 ZNF467 IDNK ZNF622 SLC35F5 ST3GAL3 ABHD4 CST9L OSBPL7 ITGB3 NID2 CDC50B EIF2AK3 DAD1
KRT75 HSD17B13 IGSF23 PTPRB FIRRM LYSET MPDU1 ATL3 WDR38 ACTA1 TAF6 JARID2 PDS5B BCAT1 FBLN1 ACTL7A ANXA2 CENPB TMEM54 EEF2KMT ENTREP2 SUSD6 PLA2G2C BCS1L TBC1D15
BCAP31 ABCB8 MSC SLC25A26 APOE GMNN ZNF551 RNF207 FOXO1 KCNE2 PCDHGA2 OSBPL1A FHL5 MAVS CCL4 NHERF4 CCR3 KAT2B FAM120A NOL11 TIMM10B WDR43 MPL TICAM1 STMN4
SYCE2 PLXNC1 RBCK1 CXCR5 BMP2K RDM1 COL9A3 TNS2 ARHGAP44 CDKN3 DOCK11 ZFP36 ANAPC16 BCL7C NSMCE1 ARHGEF19 TP53RK LKAAEAR1 PIGG MPP7 TBX20 NR2E3 PRAM1 LYZL1 TXNL4B
BCL2L2 FANCD2 ZNF317 KL MAP7D3 RAB13 ARHGDIG ITIH5 PHLDB1 SERPINH1 ZC3H6 LXN TRIM6 CSF1 HOXB6 RTN2 TRIM63 TMPRSS11F ZMYND19 ALOX12 PKN3 ALDH16A1 SORBS1 ZNF174 KDM4B
RBSN CACNA1S VCAM1 NHEJ1 RPAP2 GCKR CSRP1 FGFRL1 EDEM2 PTH1R PRPF8 GAST C19orf25 MED27 KIAA1614 BSPRY LRP6 USP36 MED12 TOR1AIP1 C5orf34 RNF151 SPATA16 USP39 BARD1
ITGA9 C8orf33 ANXA10 STAG3 TMEM232 H2BC4 REN PLPP7 FFAR4 RPA3 COL1A2 AEBP1 OCA2 GJA8 FZD5 SLC16A11 COMMD8 LVRN TREML2 CXCR1 PARP14 SFTPD FBXW10 ESCO2 MRPL13
RIBC1 SLC13A4 COX7A1 CCDC117 PLCD4 CD8B RLBP1 TULP1 CHGA ZNF385A PARP4 ZBTB40 CRYBG2 KRT82 SH3BP1 FGD2 CD248 ILKAP ZDHHC6 IGF2 DAB2IP IQGAP3 SALL3 ELP4 LRRC8E
GJB3 TPCN2 SYN3 EGFL7 HNRNPA2B1 JHY RFK PLEKHG2 H2BC7 HBP1 GMPR2 FSTL1 HSP90AB1 SETD2 IL38 RBMX TMEM63A CHRNA10 ZNF454 RAX
